postsynaptic density protein 95 clustering
Sus scrofa, Gene Ontology annotations

The clustering process in which postsynaptic density protein 95 (PSD-95) molecules are localized to distinct domains in the cell membrane. PSD-95 is mostly located in the post synaptic density of neurons, and is involved in anchoring synaptic proteins.

Identifier: GO:0097119
Synonyms: Dlg4 clustering; post-synaptic density protein 95 clustering; PSD-95 clustering
Parent terms: is a protein localization to membrane; part of postsynaptic membrane organization; part of postsynaptic density organization
Aspect: biological process
Evidence codes: IBA biological aspect of ancestor; IEA electronic annotation

Genes annotated directly (2):
- LRRC4 (leucine rich repeat containing 4): involved in, IBA
- NLGN1 (neuroligin 1): involved in, IEA
